negative regulation of mitochondrial depolarization
Homo sapiens, miEAA, miRPathDB GO Biological process mature

microRNAs (6):
hsa-miR-33b-5p, hsa-miR-205-5p, hsa-miR-135a-5p, hsa-miR-200b-3p, hsa-miR-200c-3p, hsa-miR-429
